GO term: H zone
Species: Canis lupus familiaris
Database: Gene Ontology annotations
Description: A relatively pale zone traversing the center of the A band of a sarcomere, visible in relaxed muscle fibers; consists of the central portion of thick (myosin) filaments that are not overlapped by thin (actin) filaments.
Identifier: GO:0031673
Synonyms: H band; H disc
Parent terms: is a cellular anatomical structure; part of A band
Aspect: cellular component
Evidence codes: IEA electronic annotation

Genes annotated directly (1):
- DST (dystonin): located in, IEA
